Organism: Homo sapiens
Source: CellMarker 2.0
Tissue: Sclerocorneal tissue
Condition: normal

Marker genes (4):
- CD34 (CD34 molecule): experiment (PMID 25277234)
- ENG (endoglin): experiment (PMID 25277234)
- N-cadherin: experiment (PMID 25277234)
- Vimentin: experiment (PMID 25277234)

Cell type: Limbal mesenchymal cell, Sclerocorneal tissue
Cell Ontology: CL:0008019
Papers: Human limbal mesenchymal cells support the growth of human corneal epithelial stem/progenitor cells. Investigative ophthalmology & visual science 2014 (PMID 25277234)
